Structure: Ealaa
Species: Caenorhabditis elegans
Database: Alliance of Genome Resources curated wild-type expression
Description: embryonic cell
Identifier: WBbt:0005901
Parent terms: is a E lineage cell; is a embryonic cell

Genes expressed here (4):
- elt-2 (Transcription factor elt-2): (Nematoda Life Stage, immunohistochemistry) PMID:9659934; (Nematoda Life Stage, in situ reporter) PMID:9659934
- F53H8.3 (Major facilitator superfamily (MFS) profile domain-containing protein): (Nematoda Life Stage, in situ reporter) PMID:11997343
- nhr-79 (Nuclear hormone receptor family member nhr-79;Nuclear receptor domain-containing protein): (Nematoda Life Stage, in situ reporter) PMID:11997343
- rsks-1 (Ribosomal protein S6 kinase beta): (Nematoda Life Stage, in situ reporter) PMID:11997343
